Organism: Homo sapiens
Source: Enrichr library DisGeNET
Set type: genes associated with a disease
Resource: https://www.disgenet.org

Genes (30):
AGAP2, AKT1, CALB2, CCL2, DHX9, GNAS, GPT, HAND1, HCL2, KIT, MEFV, MYH8, NFKB1, NLRP3, PIK3CA, PIK3CB, PIK3CD, PIK3CG, PRKAR1A, SAMD9, SERP1, SERP2, STAT1, TGFB2, THBD,
TIPE2, TP53, TYK2, TYMP, VEGFA

Gene list: Myxoma
